# rRNA transport

Organism: Mus musculus
Source: Gene Ontology annotations
Aspect: biological process
Evidence codes: IEA electronic annotation; ISO sequence orthology; ISS sequence or structural similarity

The directed movement of rRNA, ribosomal ribonucleic acid, into, out of or within a cell, or between cells, by means of some agent such as a transporter or pore.

Genes annotated directly (1):
- Tst (thiosulfate sulfurtransferase, mitochondrial): involved in, ISS; IEA; ISO

Further genes annotated to more specific terms (2):
- Pnpt1 (polyribonucleotide nucleotidyltransferase 1)
- Mrpl18 (mitochondrial ribosomal protein L18)

Identifier: GO:0051029
Parent terms: is a RNA transport
Child terms with annotated genes: rRNA import into mitochondrion (3)
